Organism: Homo sapiens
Source: Human Phenotype Ontology gene annotations

Genes with this phenotype in their diseases (199):
- AARS1: Non-specific early-onset epileptic encephalopathy (ORPHA:442835, occasional)
- ABCC8: DEND syndrome (ORPHA:79134, occasional)
- ACTL6B: Non-specific early-onset epileptic encephalopathy (ORPHA:442835, occasional)
- AFG2A: Microcephaly-intellectual disability-sensorineural hearing loss-epilepsy-abnormal muscle tone syndrome (ORPHA:457351, occasional)
- AIMP2: leukodystrophy, hypomyelinating, 17 (OMIM:618006)
- ALDH7A1: Pyridoxine-dependent-developmental and epileptic encephalopathy (ORPHA:3006, occasional)
- ALG13 (ALG13 UDP-N-acetylglucosaminyltransferase subunit): developmental and epileptic encephalopathy, 36 (OMIM:300884, 3/3); ALG13-CDG (ORPHA:324422, frequent)
- ALG14 (ALG14 UDP-N-acetylglucosaminyltransferase subunit): myopathy, epilepsy, and progressive cerebral atrophy (OMIM:619036, 2/5)
- ALG2: ALG2-CDG (ORPHA:79326, frequent); congenital disorder of glycosylation, type Ii (OMIM:607906, 1/1)
- ALG3: ALG3-congenital disorder of glycosylation (OMIM:601110)
- AP3B2: developmental and epileptic encephalopathy, 48 (OMIM:617276, 3/12); Non-specific early-onset epileptic encephalopathy (ORPHA:442835, occasional)
- APC2: cortical dysplasia, complex, with other brain malformations 10 (OMIM:618677, 1/9)
- ARFGEF1: developmental delay, impaired speech, and behavioral abnormalities, with or without seizures (OMIM:619964, 1/1)
- ARFGEF2: periventricular heterotopia with microcephaly, autosomal recessive (OMIM:608097)
- ARV1: developmental and epileptic encephalopathy, 38 (OMIM:617020, 1/1)
- ARX: Infantile epileptic spasms syndrome (ORPHA:697160, very frequent); developmental and epileptic encephalopathy, 1 (OMIM:308350, 1/1); Early infantile developmental and epileptic encephalopathy (ORPHA:1934, frequent)
- ASNS: congenital microcephaly - severe encephalopathy - progressive cerebral atrophy syndrome (OMIM:615574, 3/8)
- ASPA: Canavan disease (OMIM:271900, 1/5)
- ATAD1: hyperekplexia 4 (OMIM:618011, 1/2)
- ATN1: congenital hypotonia, epilepsy, developmental delay, and digital anomalies (OMIM:618494, 1/8)
- ATP1A2: Non-specific early-onset epileptic encephalopathy (ORPHA:442835, occasional)
- ATP1A3: Non-specific early-onset epileptic encephalopathy (ORPHA:442835, occasional)
- ATP6V0A1: developmental and epileptic encephalopathy 104 (OMIM:619970, 1/2)
- ATP6V1A: developmental and epileptic encephalopathy 93 (OMIM:618012); Non-specific early-onset epileptic encephalopathy (ORPHA:442835, occasional); autosomal recessive cutis laxa type 2D (OMIM:617403, 1/1)
- ATP7A: Menkes disease (OMIM:309400, 1/1)
- CACNA1A: Non-specific early-onset epileptic encephalopathy (ORPHA:442835, occasional)
- CACNA1B: Non-specific early-onset epileptic encephalopathy (ORPHA:442835, occasional)
- CACNA1E: developmental and epileptic encephalopathy, 69 (OMIM:618285); Early infantile developmental and epileptic encephalopathy (ORPHA:1934, frequent)
- CACNA2D1: Non-specific early-onset epileptic encephalopathy (ORPHA:442835, occasional)
- CAMSAP1: cortical dysplasia, complex, with other brain malformations 12 (OMIM:620316, 2/7)
- CAPRIN1: neurodevelopmental disorder with language impairment, autism, and attention deficit-hyperactivity disorder (OMIM:620782, 1/12)
- CASK: Early infantile developmental and epileptic encephalopathy (ORPHA:1934, frequent)
- CCDC88A: PEHO-like syndrome (OMIM:617507, 3/3)
- CDK19: developmental and epileptic encephalopathy, 87 (OMIM:618916); Non-specific early-onset epileptic encephalopathy (ORPHA:442835, occasional)
- CDKL5: Infantile epileptic spasms syndrome (ORPHA:697160, very frequent); CDKL5-deficiency disorder (ORPHA:505652, frequent); developmental and epileptic encephalopathy, 2 (OMIM:300672, 1/5); 1 more
- CELF2: developmental and epileptic encephalopathy 97 (OMIM:619561, 3/5); Non-specific early-onset epileptic encephalopathy (ORPHA:442835, occasional)
- CHASERR: neurodevelopmental disorder with dysmorphic facies, absent speech and ambulation, and brain abnormalities (OMIM:621012, 1/1)
- CLTC (clathrin heavy chain): Non-specific early-onset epileptic encephalopathy (ORPHA:442835, occasional)
- CNKSR2: Non-specific early-onset epileptic encephalopathy (ORPHA:442835, occasional)
- CNPY3: Infantile epileptic spasms syndrome (ORPHA:697160, very frequent)
- COX4I1: mitochondrial complex IV deficiency, nuclear type 16 (OMIM:619060, 1/2)
- CTNNA2 (catenin alpha 2): cortical dysplasia, complex, with other brain malformations 9 (OMIM:618174, 1/7)
- CUL3: neurodevelopmental disorder with or without autism or seizures (OMIM:619239, 1/3)
- CUX2: developmental and epileptic encephalopathy, 67 (OMIM:618141, 1/9)
- CYFIP2: developmental and epileptic encephalopathy, 65 (OMIM:618008, 2/4); Non-specific early-onset epileptic encephalopathy (ORPHA:442835, occasional)
- D2HGDH: D-2-hydroxyglutaric aciduria 1 (OMIM:600721, 1/2)
- DALRD3: Non-specific early-onset epileptic encephalopathy (ORPHA:442835, occasional)
- DCX: Lissencephaly type 1 due to doublecortin gene mutation (ORPHA:2148, occasional)
- DEPDC5: Familial focal epilepsy with variable foci (ORPHA:98820, very rare); Non-specific early-onset epileptic encephalopathy (ORPHA:442835, occasional)
- DHDDS: Non-specific early-onset epileptic encephalopathy (ORPHA:442835, occasional)
- DMXL2: Early infantile developmental and epileptic encephalopathy (ORPHA:1934, frequent)
- DNM1: developmental and epileptic encephalopathy, 31A (OMIM:616346, 3/5); Non-specific early-onset epileptic encephalopathy (ORPHA:442835, occasional); developmental and epileptic encephalopathy, 31B (OMIM:620352, 2/2)
- DOCK7: Early-onset epileptic encephalopathy-cortical blindness-intellectual disability-facial dysmorphism syndrome (ORPHA:411986, occasional); developmental and epileptic encephalopathy, 23 (OMIM:615859, 1/3)
- DOLK: DK1-CDG (ORPHA:91131, occasional); DK1-congenital disorder of glycosylation (OMIM:610768, 1/4)
- DPAGT1 (dolichyl-phosphate N-acetylglucosaminephosphotransferase 1): DPAGT1-congenital disorder of glycosylation (OMIM:608093, 1/1); DPAGT1-CDG (ORPHA:86309, frequent)
- EEF1A2: Non-specific early-onset epileptic encephalopathy (ORPHA:442835, occasional); developmental and epileptic encephalopathy, 33 (OMIM:616409, 1/1)
- EPG5: neurodevelopmental disorder with parkinsonism or other movement abnormalities (OMIM:621506, 1/1)
- EPM2A: Lafora disease (ORPHA:501, frequent)
- ERMARD (ER membrane associated RNA degradation): 6q terminal deletion syndrome (ORPHA:75857, very frequent); periventricular nodular heterotopia 6 (OMIM:615544, 1/1)
- ESAM: neurodevelopmental disorder with intracranial hemorrhage, seizures, and spasticity (OMIM:620371, 2/2)
- EXOC8: neurodevelopmental disorder with microcephaly, seizures, and brain atrophy (OMIM:619076, 1/3)
- FBXO28: Non-specific early-onset epileptic encephalopathy (ORPHA:442835, occasional)
- FGF12: developmental and epileptic encephalopathy, 47 (OMIM:617166, 1/2); Non-specific early-onset epileptic encephalopathy (ORPHA:442835, occasional)
- FGF13: developmental and epileptic encephalopathy, 90 (OMIM:301058, 3/7)
- FH: Fumaric aciduria (ORPHA:24, occasional)
- FOXG1: Non-specific early-onset epileptic encephalopathy (ORPHA:442835, occasional)
- FZR1: Non-specific early-onset epileptic encephalopathy (ORPHA:442835, occasional)
- GABBR2 (gamma-aminobutyric acid type B receptor subunit 2): Non-specific early-onset epileptic encephalopathy (ORPHA:442835, occasional); developmental and epileptic encephalopathy, 59 (OMIM:617904, 1/2)
- GABRA2 (gamma-aminobutyric acid type A receptor subunit alpha2): Non-specific early-onset epileptic encephalopathy (ORPHA:442835, occasional)
- GABRA5: Non-specific early-onset epileptic encephalopathy (ORPHA:442835, occasional)
- GABRB1: developmental and epileptic encephalopathy, 45 (OMIM:617153, 1/1)
- GABRB2: Non-specific early-onset epileptic encephalopathy (ORPHA:442835, occasional)
- GABRB3: developmental and epileptic encephalopathy, 43 (OMIM:617113, 1/4)
- GABRG2: Non-specific early-onset epileptic encephalopathy (ORPHA:442835, occasional)
- GAD1: developmental and epileptic encephalopathy 89 (OMIM:619124, 2/10)
- GCSH: multiple mitochondrial dysfunctions syndrome 7 (OMIM:620423, 1/1)
- GFM2: Combined oxidative phosphorylation defect type 39 (ORPHA:565624, occasional); combined oxidative phosphorylation deficiency 39 (OMIM:618397, very rare)
- GLYCTK: D-glyceric aciduria (OMIM:220120)
- GNAO1: developmental and epileptic encephalopathy, 17 (OMIM:615473, 2/4); Early infantile developmental and epileptic encephalopathy (ORPHA:1934, frequent)
- GNB1: intellectual developmental disorder, autosomal dominant 42 (OMIM:616973, 2/13)
- GNB5: GNB5-related intellectual disability-cardiac arrhythmia syndrome (ORPHA:542306, occasional)
- GOLGA2: developmental delay with hypotonia, myopathy, and brain abnormalities (OMIM:620240, 1/1)
- GRIN1: Early infantile developmental and epileptic encephalopathy (ORPHA:1934, frequent)
- GRIN2B: Infantile epileptic spasms syndrome (ORPHA:697160, very frequent); developmental and epileptic encephalopathy, 27 (OMIM:616139, 2/2)
- GRIN2D: developmental and epileptic encephalopathy, 46 (OMIM:617162, 1/2); Non-specific early-onset epileptic encephalopathy (ORPHA:442835, occasional)
- GRM7 (glutamate metabotropic receptor 7): Early infantile developmental and epileptic encephalopathy (ORPHA:1934, frequent)
- GUF1: Infantile epileptic spasms syndrome (ORPHA:697160, very frequent); developmental and epileptic encephalopathy, 40 (OMIM:617065, 2/3)
- HCFC1 (host cell factor C1): methylmalonic acidemia with homocystinuria, type cblX (OMIM:309541, 3/14)
- HCN1: Non-specific early-onset epileptic encephalopathy (ORPHA:442835, occasional)
- HIBCH: Neurodegeneration due to 3-hydroxyisobutyryl-CoA hydrolase deficiency (ORPHA:88639, frequent)
- HID1: developmental and epileptic encephalopathy 105 with hypopituitarism (OMIM:619983, 2/7)
- HMGCL: 3-hydroxy-3-methylglutaric aciduria (ORPHA:20, occasional)
- IARS2: cataract-growth hormone deficiency-sensory neuropathy-sensorineural hearing loss-skeletal dysplasia syndrome (OMIM:616007); Leigh syndrome (ORPHA:506, occasional)
- IER3IP1 (immediate early response 3 interacting protein 1): microcephaly, epilepsy, and diabetes syndrome 1 (OMIM:614231, 2/2)
- INPP4A: neurodevelopmental disorder with growth impairment, quadriparesis, and poor or absent speech (OMIM:621354, 2/2)
- KCNA1: Early infantile developmental and epileptic encephalopathy (ORPHA:1934, frequent)
- KCNA2: Non-specific early-onset epileptic encephalopathy (ORPHA:442835, occasional)
- KCNB1: developmental and epileptic encephalopathy, 26 (OMIM:616056, 1/3); Non-specific early-onset epileptic encephalopathy (ORPHA:442835, occasional)
- KCNC2: Non-specific early-onset epileptic encephalopathy (ORPHA:442835, occasional); developmental and epileptic encephalopathy 103 (OMIM:619913, 1/8)
- KCNH5: Non-specific early-onset epileptic encephalopathy (ORPHA:442835, occasional)
- KCNJ11: DEND syndrome (ORPHA:79134, occasional); diabetes mellitus, permanent neonatal 2 (OMIM:618856, 1/4)
- KCNQ2 (potassium voltage-gated channel subfamily Q member 2): Epilepsy of infancy with migrating focal seizures (ORPHA:293181, occasional); KCNQ2-related developmental and epileptic encephalopathy (ORPHA:439218, occasional)
- KCNT1: Epilepsy of infancy with migrating focal seizures (ORPHA:293181, occasional)
- KCNT2: developmental and epileptic encephalopathy, 57 (OMIM:617771, 1/1)
- KLHL20: neurodevelopmental disorder with early-onset seizures, facial dysmorphism, and behavioral abnormalities (OMIM:621390, 1/1)
- LGI1: Early infantile developmental and epileptic encephalopathy (ORPHA:1934, frequent)
- LONP1: Pyruvate dehydrogenase E1-alpha deficiency (ORPHA:79243, occasional)
- MCCC1: 3-methylcrotonyl-CoA carboxylase 1 deficiency (OMIM:210200, 1/1)
- MDGA2: Non-specific early-onset epileptic encephalopathy (ORPHA:442835, occasional)
- MDH1: developmental and epileptic encephalopathy, 88 (OMIM:618959)
- MED17: infantile cerebral and cerebellar atrophy with postnatal progressive microcephaly (OMIM:613668, 5/5)
- MFF: MFF-related encephalopathy due to mitochondrial and peroxisomal fission defect (ORPHA:485421, frequent); encephalopathy due to defective mitochondrial and peroxisomal fission 2 (OMIM:617086, 3/3)
- MGAT2: MGAT2-CDG (ORPHA:79329, occasional)
- MPDU1: MPDU1-congenital disorder of glycosylation (OMIM:609180, 1/3); MPDU1-CDG (ORPHA:79323, occasional)
- MSL2: Karayol-Borroto-Haghshenas neurodevelopmental syndrome (OMIM:620985, 1/1)
- MT-TL1: Hypertrophic cardiomyopathy with kidney anomalies due to mitochondrial DNA mutation (ORPHA:324525, occasional)
- NACC1: Severe neurodevelopmental disorder with feeding difficulties-stereotypic hand movement-bilateral cataract (ORPHA:500545, frequent)
- NARS2: DEND syndrome (ORPHA:79134, occasional)
- NAXD: NAD(P)HX dehydratase deficiency (OMIM:618321, 1/6)
- NDUFAF8: mitochondrial complex I deficiency, nuclear type 34 (OMIM:618776, 1/3)
- NECAP1: Non-specific early-onset epileptic encephalopathy (ORPHA:442835, occasional)
- NEDD4L: periventricular nodular heterotopia 7 (OMIM:617201, 1/7)
- NEUROD2: developmental and epileptic encephalopathy, 72 (OMIM:618374, 2/2); Early infantile developmental and epileptic encephalopathy (ORPHA:1934, frequent)
- NEXMIF: X-linked intellectual disability, Cantagrel type (OMIM:300912, 2/7)
- NF1: neurofibromatosis type 1 (OMIM:162200)
- NHLRC1: Lafora disease (ORPHA:501, frequent)
- NPRL2: Familial focal epilepsy with variable foci (ORPHA:98820, very rare)
- NPRL3: Familial focal epilepsy with variable foci (ORPHA:98820, very rare)
- NTRK2: Infantile epileptic spasms syndrome (ORPHA:697160, very frequent); developmental and epileptic encephalopathy, 58 (OMIM:617830, 1/4); Non-specific early-onset epileptic encephalopathy (ORPHA:442835, occasional)
- NUS1: Non-specific early-onset epileptic encephalopathy (ORPHA:442835, occasional)
- OTUD7A (OTU deubiquitinase 7A): neurodevelopmental disorder with hypotonia and seizures (OMIM:620790, 1/2)
- PACS2 (phosphofurin acidic cluster sorting protein 2): Non-specific early-onset epileptic encephalopathy (ORPHA:442835, occasional)
- PAFAH1B1: Lissencephaly due to LIS1 mutation (ORPHA:95232, occasional)
- PARS2: Non-specific early-onset epileptic encephalopathy (ORPHA:442835, occasional); developmental and epileptic encephalopathy, 75 (OMIM:618437, 3/3)
- PCDH12: diencephalic-mesencephalic junction dysplasia syndrome 1 (OMIM:251280, 1/3)
- PDHA1: Pyruvate dehydrogenase E1-alpha deficiency (ORPHA:79243, occasional)
- PHACTR1: Infantile epileptic spasms syndrome (ORPHA:697160, very frequent); developmental and epileptic encephalopathy, 70 (OMIM:618298, 2/2)
- PHGDH: PHGDH deficiency (OMIM:601815)
- PI4K2A: neurodevelopmental disorder with hyperkinetic movements, seizures, and structural brain abnormalities (OMIM:620732, 1/4)
- PIGA: Infantile epileptic spasms syndrome (ORPHA:697160, very frequent); Epilepsy of infancy with migrating focal seizures (ORPHA:293181, occasional); multiple congenital anomalies-hypotonia-seizures syndrome 2 (OMIM:300868, 9/9)
- PIGP (phosphatidylinositol glycan anchor biosynthesis class P): developmental and epileptic encephalopathy, 55 (OMIM:617599); Early infantile developmental and epileptic encephalopathy (ORPHA:1934, frequent)
- PIGQ: Early infantile developmental and epileptic encephalopathy (ORPHA:1934, frequent)
- PIGW: hyperphosphatasia with intellectual disability syndrome 5 (OMIM:616025, 1/1)
- PLAA: PLAA-associated neurodevelopmental disorder (ORPHA:521426, frequent)
- PLCB1: Infantile epileptic spasms syndrome (ORPHA:697160, very frequent); Epilepsy of infancy with migrating focal seizures (ORPHA:293181, occasional); developmental and epileptic encephalopathy, 12 (OMIM:613722, 1/1)
- PLPBP: Pyridoxine-dependent-developmental and epileptic encephalopathy (ORPHA:3006, occasional)
- PNKP: Early infantile developmental and epileptic encephalopathy (ORPHA:1934, frequent)
- PPFIBP1: neurodevelopmental disorder with seizures, microcephaly, and brain abnormalities (OMIM:620024, 4/14)
- PPP3CA (protein phosphatase 3 catalytic subunit alpha): developmental and epileptic encephalopathy 91 (OMIM:617711, 3/6); Non-specific early-onset epileptic encephalopathy (ORPHA:442835, occasional)
- PTPN23: neurodevelopmental disorder and structural brain anomalies with or without seizures and spasticity (OMIM:618890, 1/1)
- PTS: 6-pyruvoyl-tetrahydropterin synthase deficiency (ORPHA:13, occasional)
- RHOBTB2: Early infantile developmental and epileptic encephalopathy (ORPHA:1934, frequent)
- ROGDI: amelocerebrohypohidrotic syndrome (OMIM:226750)
- RUSC2: intellectual developmental disorder, autosomal recessive 61 (OMIM:617773, 1/3)
- SATB1: KOHLSCHUTTER-TONZ SYNDROME-LIKE (OMIM:619229, 4/25)
- SCN1A: Epilepsy of infancy with migrating focal seizures (ORPHA:293181, occasional); Non-specific early-onset epileptic encephalopathy (ORPHA:442835, occasional)
- SCN1B: Early infantile developmental and epileptic encephalopathy (ORPHA:1934, frequent)
- SCN2A: Infantile epileptic spasms syndrome (ORPHA:697160, very frequent); Epilepsy of infancy with migrating focal seizures (ORPHA:293181, occasional); Early infantile developmental and epileptic encephalopathy (ORPHA:1934, frequent)
- SCN3A: developmental and epileptic encephalopathy, 62 (OMIM:617938, 1/6); Familial focal epilepsy with variable foci (ORPHA:98820, very rare); Non-specific early-onset epileptic encephalopathy (ORPHA:442835, occasional)
- SCN8A: Non-specific early-onset epileptic encephalopathy (ORPHA:442835, occasional)
- SETBP1: Schinzel-Giedion midface retraction syndrome (OMIM:269150); Schinzel-Giedion syndrome (ORPHA:798, very rare)
- SIK1 (salt inducible kinase 1): Infantile epileptic spasms syndrome (ORPHA:697160, very frequent); developmental and epileptic encephalopathy, 30 (OMIM:616341); Early infantile developmental and epileptic encephalopathy (ORPHA:1934, frequent)
- SLC12A5: Epilepsy of infancy with migrating focal seizures (ORPHA:293181, occasional)
- SLC13A5: Non-specific early-onset epileptic encephalopathy (ORPHA:442835, occasional)
- SLC1A2: Non-specific early-onset epileptic encephalopathy (ORPHA:442835, occasional); developmental and epileptic encephalopathy, 41 (OMIM:617105, 1/3)
- SLC1A4: Spastic tetraplegia-thin corpus callosum-progressive postnatal microcephaly syndrome (ORPHA:447997, occasional)
- SLC25A22: Epilepsy of infancy with migrating focal seizures (ORPHA:293181, occasional); Early infantile developmental and epileptic encephalopathy (ORPHA:1934, frequent)
- SLC32A1: Early infantile developmental and epileptic encephalopathy (ORPHA:1934, frequent)
- SLC35A2 (solute carrier family 35 member A2): SLC35A2-CDG (ORPHA:356961, very frequent); SLC35A2-congenital disorder of glycosylation (OMIM:300896, 4/6)
- SLC38A3: Non-specific early-onset epileptic encephalopathy (ORPHA:442835, occasional)
- SLC39A8: SLC39A8-CDG (ORPHA:468699, occasional)
- SMC1A: developmental and epileptic encephalopathy, 85, with or without midline brain defects (OMIM:301044, 1/1)
- SPOUT1: neurodevelopmental disorder with poor growth, seizures, and brain abnormalities (OMIM:621154, 9/10)
- SPTAN1: Infantile epileptic spasms syndrome (ORPHA:697160, very frequent); developmental and epileptic encephalopathy, 5 (OMIM:613477, 2/3)
- SPTBN1: developmental delay, impaired speech, and behavioral abnormalities (OMIM:619475, 1/29)
- ST3GAL3: developmental and epileptic encephalopathy, 15 (OMIM:615006, 1/1)
- STXBP1: developmental and epileptic encephalopathy, 4 (OMIM:612164); STXBP1-related developmental and epileptic encephalopathy (ORPHA:599373, occasional)
- SYNGAP1: Non-specific early-onset epileptic encephalopathy (ORPHA:442835, occasional)
- SYNJ1: developmental and epileptic encephalopathy, 53 (OMIM:617389, 3/7); Non-specific early-onset epileptic encephalopathy (ORPHA:442835, occasional)
- SZT2: Non-specific early-onset epileptic encephalopathy (ORPHA:442835, occasional)
- TBC1D24: Epilepsy of infancy with migrating focal seizures (ORPHA:293181, occasional)
- TBL1XR1 (TBL1X/Y related 1): intellectual developmental disorder, autosomal dominant 41 (OMIM:616944, 1/1)
- TGFB1 (transforming growth factor beta 1): inflammatory bowel disease, immunodeficiency, and encephalopathy (OMIM:618213, 2/3)
- TIMM50: 3-methylglutaconic aciduria type 9 (OMIM:617698, 3/5); 3-methylglutaconic aciduria type 9 (ORPHA:505216, occasional)
- TRA2B: Ramond-Elliott neurodevelopmental syndrome (OMIM:621421, 4/8)
- TRAK1: Non-specific early-onset epileptic encephalopathy (ORPHA:442835, occasional)
- TRAPPC12: Early-onset progressive encephalopathy-hearing loss-pons hypoplasia-brain atrophy syndrome (ORPHA:500144, occasional); early-onset progressive encephalopathy-hearing loss-pons hypoplasia-brain atrophy syndrome (OMIM:617669, 1/3)
- TRIM8: focal segmental glomerulosclerosis and neurodevelopmental syndrome (OMIM:619428, 1/1); Early infantile developmental and epileptic encephalopathy (ORPHA:1934, frequent)
- TUBB2A: complex cortical dysplasia with other brain malformations 5 (OMIM:615763, 1/2)
- UBA5: Non-specific early-onset epileptic encephalopathy (ORPHA:442835, occasional)
- UFC1: neurodevelopmental disorder with spasticity and poor growth (OMIM:618076, 2/8)
- UFSP2: Non-specific early-onset epileptic encephalopathy (ORPHA:442835, occasional)
- UGDH (UDP-glucose 6-dehydrogenase): developmental and epileptic encephalopathy, 84 (OMIM:618792)
- UNC13A: neurodevelopmental disorder with hypotonia, epilepsy, and absent speech (OMIM:621455, 1/3)
- UPB1: beta-ureidopropionase deficiency (OMIM:613161, 1/4)
- WDR45: Infantile epileptic spasms syndrome (ORPHA:697160, very frequent)
- YWHAG: Non-specific early-onset epileptic encephalopathy (ORPHA:442835, occasional)
- ZNF526: Dentici-Novelli neurodevelopmental syndrome (OMIM:619877, 1/5)
- ZNHIT3: PEHO syndrome (ORPHA:2836, very frequent); PEHO syndrome (OMIM:260565)

Phenotype: Hypsarrhythmia
Hypsarrhythmia is abnormal interictal high amplitude waves and a background of irregular spikes. There is continuous (during wakefulness), high-amplitude (>200 Hz), generalized polymorphic slowing with no organized background and multifocal spikes demonstrated by electroencephalography (EEG).
Identifier: HP:0002521
Synonyms: Hypsarrhythmia by EEG
Parent terms: is a EEG with generalized epileptiform discharges
